Phenotype: Anti-centromere antibody positivity
Species: Homo sapiens
Database: Human Phenotype Ontology gene annotations
Description: The presence of autoantibodies (immunoglobulins) in the blood circulation that react against the centromeres or centromere components.
Identifier: HP:0030873
Synonyms: ACA positivity; Anticentromere antibody positivity
Parent terms: is a Antinuclear antibody positivity

Genes with this phenotype in their diseases (1):
- LBR (lamin B receptor): Reynolds Syndrome (OMIM:613471, 1/1)
